ubiquitin-like ligase-substrate adaptor activity
Candida albicans SC5314, Gene Ontology annotations

The binding activity of a molecule that brings together a ubiquitin-like ligase (including ubiquitin ligase and UFM1 ligase) and its substrate. Usually mediated by F-box BTB/POZ domain proteins.

Identifier: GO:1990756
Synonyms: protein binding, bridging involved in substrate recognition for ubiquitination; ubiquitin ligase substrate adaptor
Parent terms: is a enzyme-substrate adaptor activity
Aspect: molecular function
Evidence codes: IBA biological aspect of ancestor

Genes annotated directly: enables, IBA (6):
- AMN1 (Amn1p)
- CAALFM_C401470WA (SCF ubiquitin ligase complex subunit)
- CAALFM_C402920WA (uncharacterized protein)
- GRR1 (SCF ubiquitin ligase complex subunit)
- RAD7 (UV-damaged DNA-binding protein)
- TUP1 (chromatin-silencing transcriptional regulator)
